positive regulation of macroautophagy (GO:0016239)
Drosophila melanogaster, FlyEnrichr library GO Biological Process 2018

Set type: genes annotated to a Gene Ontology biological process

Genes (16):
- Atg101 (Autophagy-related 101)
- Sesn (Sestrin)
- p53 (p53)
- Rab21 (Rab21)
- hid (head involution defective)
- Sbf (SET domain binding factor)
- Debcl (Death executioner Bcl-2)
- Dcp-1 (Death caspase-1)
- Nprl3 (Nitrogen permease regulator-like 3)
- Buffy (buffy)
- Wdr24 (WD repeat domain 24)
- Aduk (Another Drosophila Unc-51-like kinase)
- S6k (Ribosomal protein S6 kinase)
- Mitf (mitf)
- Synj (Synaptojanin)
- Atg7 (Autophagy-related 7)
